Kinase: CAMK1G (calcium/calmodulin dependent protein kinase IG)
Species: Homo sapiens
Database: KEA3, PhosphoSitePlus 2021 library
Content: substrates from PhosphoSitePlus

Substrates (1):
EIF4G3
